mmu-miR-1943-5p
Mus musculus, DIANA-TarBase v9

Targets supported by HITS-CLIP (416):
2310022B05Rik Abcc5 Acat1 Actl6a Actn1 Adam9 Adck1 Adnp Aebp2 Agfg1 Ago3 Ago4 Ahdc1 Ahnak Alcam Aldoa Ankrd11 Ankrd52 Ap1g1 Ap2b1 Apc Api5 Arf3 Arf4 Arhgap12
Arhgap20 Arid1a Arid1b Arid5a Ash1l Ash2l Asxl1 Atosb Atp1a1 Atp1a2 Atp1b1 Atp6v1d Atp8b4 Atr Axin1 B3gnt2 B4galt5 Baz2a Bcas2 Bcat1 Bcorl1 Birc2 Birc6 Bltp1 Bmp2k
Braf Brd10 Btg1 Cacnb2 Calm1 Calu Camta2 Cap1 Cav1 Cbl Ccdc71l Cct6a Cd14 Cd180 Cdk2ap2 Cdk6 Celf2 Cep350 Cers2 Chd7 Cipc Cldnd1 Cltc Clu Col1a2
Cox6b1 Crebbp Crk Crybg1 Csde1 Csf1r Csk Ctdp1 Ctnna1 Ctnna3 Ctnnd1 Ctsb Cttnbp2nl Cwc15 Dagla Dennd1a Dgkd Dhx15 Diaph2 Dlst Dmac2l Dnaaf9 Dnajb5 Dnajc16 Dnlz
Dock10 Dock11 Dst Dync1li2 Ecd Echdc1 Ehbp1l1 Eif3i Eif4a1 Elp1 Eml3 Entpd5 Entpd6 Ep300 Epc1 Etf1 Ets2 Exosc5 Fam120a Fbxl17 Fbxw4 Fbxw7 Fem1a Fgd4 Flcn
Flot2 Foxn3 Frmd5 Fth1 Fxr2 G3bp2 G6pdx Gaa Galnt7 Gcc1 Gm28036 Gnb1 Gns Gsk3b Gtf2h5 Gtf3c4 Gtpbp2 Hbegf Herc1 Herc2 Hipk1 Hipk3 Hmcn1 Hnrnpc Hnrnpu
Hpcal1 Hsp90ab1 Hspa9 Hsph1 Huwe1 Ifrd2 Impdh1 Inip Ino80d Ints8 Itga7 Itpkb Itprid2 Kat6a Kbtbd2 Kbtbd7 Kbtbd8 Kcnn4 Kdm3b Kdm5c Kdm6a Kif5b Klf13 Klf4 Klf6
Klf7 Klhl7 Kmt2d Kmt2e Kyat3 Lamc2 Larp4b Letm1 Lmod2 Lonp1 Lrrc14 Lrrc58 Macf1 Mafg Man2b1 Map2k7 Mapre1 Marchf6 Mat2b Max Mboat2 Mdfic Mdn1 Med1 Med13l
Med21 Mef2a Mef2d Mff Mga Midn Mitf Mlec Mllt6 Mocos Mon2 Mrps7 Msl2 mt-Co1 Mtch1 Myadm Mybpc3 Myo18b Naca Nav1 Nbeal2 Ncbp1 Nckap1l Ncoa6 Nedd1
Nek9 Net1 Nfat5 Nfkbib Nfs1 Nipbl Nit1 Nrap Nras Nrp2 Nrros Nsd2 Nucks1 Nucleolin Nup205 Nxn Obsl1 Ogt Osbpl2 Oxct1 Oxsm Pabpc1 Pde8a Pfn1 Pgm2l1
Phactr2 Phka2 Pi4kb Pigv Pitpna Pja2 Pkdrej Pla2g4a Plcb2 Plec Plekho2 Plod1 Pm20d1 Pm20d2 Polr2a Pom121 Ppard Ppp1r3a Ppp2r5d Ppp4r3a Prkacb Prkar2a Prorsd1 Prpf40a Prrc2b
Prrc2c Psap Ptchd1 Ptdss1 Ptpn4 Pura Pygm Qki R3hdm1 Rab11fip2 Rab2a Rab3d Rad23b Rap2a Rapgef6 Rbm4 Rbms1 Rgcc Rgp1 Rgs5 Rhbdd2 Rlf Rmnd5a Rnf111 Rnf114
Rnf213 Rnf44 Rps27l Rps6ka3 Rreb1 Rrp8 Runx1 S100a6 Samtor Sdcbp Sec24c Sec24d Sema4d Serinc3 Setd5 Sf1 Sgpl1 Sh2b3 Sh3glb1 Siglec1 Sipa1l2 Skap2 Slc10a6 Slc16a10 Slc23a2
Slc25a12 Slc25a13 Slc35b4 Slc36a1 Slc38a1 Slc4a7 Slc61a1 Slc8a1 Smc3 Smg1 Smu1 Snrpa1 Sntb2 Snx12 Snx13 Snx20 Sos2 Spi1 Ssbp4 Stag2 Stip1 Stk39 Stom Supt16 Sync
Syncrip Syne1 Taldo1 Taok1 Tatdn2 Tbc1d10b Tbl1xr1 Tcf20 Tcf7l2 Tet2 Tet3 Thoc1 Timm29 Timp2 Tlk1 Tmbim1 Tmbim6 Tmem168 Tmem245 Tmem87a Tollip Topors Tor1aip2 Trappc10 Trim54
Trip12 Trpc4ap Trrap Ttn Txnrd1 Uaca Ubash3b Ube2q1 Ube3a Ubr4 Ubtf Usf3 Usp15 Usp31 Usp33 Vps26a Vps37a Wac Wdfy3 Wdr74 Wdtc1 Wnk1 Wwc2 Xpo1 Ylpm1
Yod1 Zbed6 Zbtb34 Zc3h14 Zc3h7a Zc3hc1 Zdhhc5 Zeb1 Zfp462 Zfp512b Zfp706 Zfx Zfyve1 Zkscan8 Zmpste24 Zzef1
